Organism: Saccharomyces cerevisiae S288C
Source: Gene Ontology annotations
Aspect: molecular function
Evidence codes: IBA biological aspect of ancestor; IDA direct assay

Genes annotated directly (1):
- JLP1: enables, IDA PMID:10482536; IBA

GO term: sulfonate dioxygenase activity
Catalysis of the reaction: sulfonate + 2-oxoglutarate + O2 = sulfite + aminoacetaldehyde + succinate + CO2.
Identifier: GO:0000907
Synonyms: sulfonate/alpha-ketoglutarate dioxygenase activity; sulphonate dioxygenase activity
Parent terms: is a 2-oxoglutarate-dependent dioxygenase activity
